Transcription factor: MEIS3 (Meis homeobox 3)
Species: Homo sapiens
Database: ChEA3 tissue library, lymphatic
Content: genes co-expressed with the factor in samples of this tissue

Co-expressed genes (300):
MFGE8, KIF7, PCOLCE, P3H3, PLEKHA4, GGT5, KIAA1755, MMP14, TRIM9, RRBP1, OSMR, ATN1, CD81, MAP7D1, CTHRC1, BEGAIN, PALM2AKAP2, SERPINF1, SYN1, KCNK2, NMB, FAIM2, GEM, PTPRN, FKBP7,
PHLDB1, RARRES2, HFM1, MKX, RAB34, SLN, EIF4G1, RNF130, PFN4, RNF112, IRX6, HCN2, TRDN, EBF3, KCNQ4, UBE2M, MAPRE3, ZNF833P, CIDEA, S100A6, TMEM59, SLC4A3, TM9SF3, BOC, C7,
DEFB124, FAM13C, FXR2, CTSF, CAND2, C3, ASIP, CRIP2, MPP2, RASGEF1C, AC007192.4, TH, TRIP10, RNF25, FAM149A, FUBP3, LA16C-60H5.7, RP11-730G20.2, ZFYVE21, RP11-146E13.5, NEK11, TRIP6, LGI4, INMT-MINDY4, EPO,
CFAP46, PSD, FRMPD4, RP11-497J7.2, XPNPEP2, HTRA1, RAB2A, VASP, LIMA1, BEX1, FGF16, GNB2, COL6A2, ITGB5, AMPD1, SPMIP6, ADGRB3, RP11-296A16.1, IGHV5-51, PABPN1L, MYOZ1, RP5-874C20.8, RP11-578F21.6, GPX4, SDCBP,
PRDX5, DDX24, GRIK5, PGC, MYL2, TCEAL9, ECM1, IL17RC, DNAAF11, IGLV8-61, LGALS12, FGF1, AAMP, S100A9, EXTL2, ARPC4-TTLL3, HOXC8, GLYATL2, FKBP8, HS3ST2, TMEM219, ANXA11, FKBP10, RPS16, YBX3,
PACSIN3, RP11-343C2.11, CCDC124, ZBTB47, MAP3K6, PPP1R3F, MEIS3P2, ST3GAL4, TEX264, CTNNAL1, PCDHGC3, GET3, RAB3IL1, EVI5L, F3, TRAV16, MCF2, ZDHHC1, ATP5MF-PTCD1, ACTN2, LRRC24, FGF7, RCAN2, GPSM1, PKD2,
STX4, FCN3, CTSB, AP2M1, RPL28, MYF6, MAP1LC3C, AMPH, MED24, PTPRA, AOX1, TMEM132C, TRIM63, AUP1, CLU, TMIGD3, PRPH, MEIS3P1, LTBP3, CYBRD1, SLC6A9, FGFR1, DZIP1, LRRC23, NMNAT3,
CHRDL1, ASPH, C11orf52, NTHL1, PMM1, FAM229B, WNT5A, COX7A1, WASHC3, METTL9, NUPR1, COX7A2, TREM2, MAST2, SNAP25, PTHLH, CABYR, COL25A1, HMGN5, JAM3, RGS11, ENOX1, PLXNB3, MRC2, HPGDS,
RNF167, DCTN2, COL5A2, TGFBI, ALOX15B, EBF4, PCYT1B, ASB9, EIF1, MTIF3, IFFO1, AQP11, ADAMTSL5, CEP164, BST2, E2F6, SPAG4, NUMBL, GAL3ST1, FHL1, ZFP37, MMP17, PKD1, UNC45B, EFHB,
ZNF34, ELOVL3, RAB23, TNNI1, PFN2, FGD1, TWIST1, PDLIM7, KLHL30, PRMT1, BICC1, AIMP1, ADM, MRPL17, LXN, KLHL13, PCGF2, CORO2B, BMP1, MT2A, ABCA8, PPIB, RABAC1, ROBO3, MANBAL,
PDZRN3, CLEC11A, ZNF239, COPS2, GFAP, AC002985.3, COL6A1, TNNT3, CLTB, INTS10, CD276, ITGA7, FOXL1, HECTD2, FXYD6-FXYD2, ATP6V0C, TBX15, GUK1, VIT, MYL4, PSAP, CAST, IFT27, COL1A2, LGALS3BP,
SPAG7, SOX9, STMN2, HDDC2, PNPLA4, PTS, ZDHHC7, SPATA18, IRX5, WLS, LMNA, CAP2, TRNP1, NKD2, PDGFRB, RTN4RL1, VGF, OPTN, TIMP1, HEPH, RP11-22C8.1, IL20RA, RAP1A, ATP6AP2, SNCG
